Gene list: Acute Kidney Tubular Necrosis
Species: Homo sapiens
Database: Enrichr library DisGeNET
Set type: genes associated with a disease
Resource: https://www.disgenet.org

Genes (19):
AK4, BMP7, CRP, CYP2C19, F2, FABP1, GSR, IL18BP, MB, MT-CO2, NOG, OAT, PLG, POMC, PPARA, PTGS2, SERPINE1, SOD2, TEK
